Gene set: cell-cell adhesion
Species: Danio rerio
Database: FishEnrichr library Phenotype GeneRIF Predicted zscore
Set type: genes predicted for the term from their co-expression with genes already linked to it

Genes (97):
yap1, bmp10, flt4, cdh5, lrp5, rock2a, amotl2a, vclb, il6st, dll4, kdrl, ackr3b, vgll4b, creb3l2, egfl7, jam3b, tnnt2a, sox18, gata5, dysf, erg, col12a1b, net1, mmp15b, wwtr1,
kdr, popdc2, aqp1a.1, rhoua, tjp1a, plxnb2a.1, gata4, sox7, pard6gb, myo18ab, klf6a, tbx20, myo1cb, ctnna1, dock1, dlc, tek, hspb7, erbb2, epas1b, myh10, tmem88a, tgfb3, fbn3, sele,
macf1a, mmp11b, stab2, flt1, ltbp3, ahr2, mcamb, hspa12b, col18a1a, heg1, itgav, gna12a, flncb, myo1ea, tgfb2, itgb1a, gas6, cldn5a, nppa, cmlc1, msrb3, myo18aa, ldb2a, aqp8a.1, prdm5,
lama5, cavin1b, adgra2, st14a, jag2b, itga5, col1a1b, mef2ca, notch1b, ppp2r3a, dusp6, cav1, ephb4b, ephb4a, dtnba, frem1b, ednraa, ccdc80, flii, tie1, trpv4, esama
